Disease: Troyer syndrome
Species: Homo sapiens
Database: DisGeNET, all sources
UMLS: C0393559
Class: Disease or Syndrome

Score 0.3 or more (1):
- SPART (spartin)

Score below 0.1, mostly text-mined (8):
- EGF (epidermal growth factor)
- EGFR (epidermal growth factor receptor)
- NT5E (5'-nucleotidase ecto)
- CYP7B1 (cytochrome P450 family 7 subfamily B member 1)
- PNPLA6 (patatin like domain 6, lysophospholipase)
- ERLIN2 (ER lipid raft associated 2)
- ZFYVE26 (zinc finger FYVE-type containing 26)
- SPG11 (SPG11 vesicle trafficking associated, spatacsin)
